Organism: Mus musculus
Source: miEAA, GO Annotations indirect mature

microRNAs (37):
mmu-let-7b-5p, mmu-miR-106a-5p, mmu-miR-106b-5p, mmu-miR-1187, mmu-miR-1198-5p, mmu-miR-124-3p, mmu-miR-124-5p, mmu-miR-125a-5p, mmu-miR-125b-5p, mmu-miR-143-3p, mmu-miR-145a-5p, mmu-miR-17-5p, mmu-miR-181a-5p, mmu-miR-185-5p, mmu-miR-202-3p, mmu-miR-202-5p, mmu-miR-20a-5p, mmu-miR-223-3p, mmu-miR-297a-5p, mmu-miR-297b-5p, mmu-miR-297c-5p, mmu-miR-343, mmu-miR-3473a, mmu-miR-3473c, mmu-miR-34b-5p,
mmu-miR-376b-3p, mmu-miR-466a-5p, mmu-miR-466d-5p, mmu-miR-466e-5p, mmu-miR-466i-5p, mmu-miR-466k, mmu-miR-466l-5p, mmu-miR-466p-5p, mmu-miR-511-3p, mmu-miR-712-5p, mmu-miR-882, mmu-miR-93-5p

microRNA set: retinal rod cell differentiation (GO:0060221)
